Organism: Homo sapiens
Source: Gene Ontology annotations
Aspect: molecular function
Evidence codes: IBA biological aspect of ancestor; IDA direct assay; IEA electronic annotation

Genes annotated directly (7):
- TCN1 (transcobalamin 1): enables, IEA; IBA
- MTR (5-methyltetrahydrofolate-homocysteine methyltransferase): enables, IEA
- CD320 (CD320 molecule): enables, IDA PMID:18779389
- CBLIF: enables, IDA PMID:14695536; IEA; IBA
- MMUT (methylmalonyl-CoA mutase): enables, IDA PMID:1978672; IDA PMID:20876572; IDA PMID:21138732; IDA PMID:28943303; 2 more
- TCN2 (transcobalamin 2): enables, IDA PMID:16537422; IDA PMID:27411955; IDA PMID:8443384; IEA; 1 more
- MMAB: enables, IDA PMID:28497574

Complexes and other annotated entities (1):
- Cubam cobalamin uptake receptor complex: enables, IDA PMID:14576052

GO term: cobalamin binding
Binding to cobalamin (vitamin B12), a water-soluble vitamin characterized by possession of a corrin nucleus containing a cobalt atom.
Identifier: GO:0031419
Synonyms: vitamin B12 binding
Parent terms: is a vitamin binding; is a tetrapyrrole binding; is a heterocyclic compound binding
